# negative regulation of sodium ion transport

Organism: Drosophila melanogaster
Source: Gene Ontology annotations
Aspect: biological process
Evidence codes: IBA biological aspect of ancestor

Any process that decreases the frequency, rate or extent of the directed movement of sodium ions (Na+) into, out of or within a cell, or between cells, by means of some agent such as a transporter or pore.

Genes annotated directly (1):
- Wnk (Wnk kinase): involved in, IBA

Identifier: GO:0010766
Parent terms: is a regulation of sodium ion transport; is a negative regulation of monoatomic ion transport
Regulates: negatively regulates sodium ion transport
